Organism: Sus scrofa
Source: Gene Ontology annotations
Aspect: biological process
Further genes annotated only to more specific terms: 936
Evidence codes: IBA biological aspect of ancestor; IEA electronic annotation

Genes annotated directly (1):
- CDKN2AIP (CDKN2A interacting protein): involved in, IBA; IEA

Genes annotated directly: involved in, IEA (21):
- ADAM17 (ADAM metallopeptidase domain 17)
- ADGRG1 (adhesion G protein-coupled receptor G1)
- AXL (AXL receptor tyrosine kinase)
- CASP8 (caspase 8)
- CD86 (CD86 molecule)
- DLG5 (discs large MAGUK scaffold protein 5)
- GATA3 (GATA binding protein 3)
- IRS1 (insulin receptor substrate 1)
- KDR (kinase insert domain receptor)
- LIMS1 (LIM zinc finger domain containing 1)
- LRRK1 (leucine rich repeat kinase 1)
- PRKCA (protein kinase C alpha)
- PRKCB (protein kinase C beta)
- RNF220 (ring finger protein 220)
- SBNO1 (strawberry notch homolog 1)
- SCUBE3 (signal peptide, CUB domain and EGF like domain containing 3)
- STK4 (serine/threonine kinase 4)
- TEK (TEK receptor tyrosine kinase)
- TRIM41 (tripartite motif containing 41)
- TRIM52 (tripartite motif containing 52)
- VPS35 (VPS35 retromer complex component)

GO term: positive regulation of signal transduction
Any process that activates or increases the frequency, rate or extent of signal transduction.
Identifier: GO:0009967
Synonyms: up regulation of signal transduction; up-regulation of signal transduction; upregulation of signal transduction
Parent terms: is a regulation of signal transduction; is a positive regulation of cell communication; is a positive regulation of signaling; is a positive regulation of response to stimulus
Regulates: positively regulates signal transduction
Child terms with annotated genes: positive regulation of cytokine-mediated signaling pathway (38); positive regulation of abscisic acid-activated signaling pathway (1); positive regulation of platelet-derived growth factor receptor signaling pathway (5); positive regulation of Wnt signaling pathway (88); positive regulation of vascular endothelial growth factor receptor signaling pathway (4); positive regulation of lipopolysaccharide-mediated signaling pathway (8); positive regulation of insulin-like growth factor receptor signaling pathway (1); positive regulation of fibroblast growth factor receptor signaling pathway (2); positive regulation of G protein-coupled receptor signaling pathway (20); positive regulation of Notch signaling pathway (28); positive regulation of smoothened signaling pathway (29); positive regulation of insulin receptor signaling pathway (10); positive regulation of antigen receptor-mediated signaling pathway (15); positive regulation of neurotrophin TRK receptor signaling pathway (1); positive regulation of Fc receptor mediated stimulatory signaling pathway (2); positive regulation of growth hormone receptor signaling pathway (1); positive regulation of pattern recognition receptor signaling pathway (67); positive regulation of transmembrane receptor protein serine/threonine kinase signaling pathway (55); positive regulation of glutamate receptor signaling pathway (4); positive regulation of vascular endothelial growth factor signaling pathway (10); positive regulation of ERBB signaling pathway (23); positive regulation of sphingolipid mediated signaling pathway (1); positive regulation of intracellular signal transduction (678); positive regulation of glucose mediated signaling pathway (3); positive regulation of receptor signaling pathway via STAT (31); positive regulation of CD40 signaling pathway (1); positive regulation of excitatory postsynaptic potential (6); positive regulation of integrin-mediated signaling pathway (6); positive regulation of apoptotic signaling pathway (65); positive regulation of semaphorin-plexin signaling pathway (1)
